Organism: Homo sapiens
Source: SMPDB, Enrichment Map gene sets

Genes (11):
- PRKAR2B (protein kinase cAMP-dependent type II regulatory subunit beta)
- GNAS (GNAS complex locus)
- PRKACG (protein kinase cAMP-activated catalytic subunit gamma)
- ADCY10 (adenylate cyclase 10)
- PRKACA (protein kinase cAMP-activated catalytic subunit alpha)
- GNB1 (G protein subunit beta 1)
- PRKAR1A (protein kinase cAMP-dependent type I regulatory subunit alpha)
- PRKAR1B (protein kinase cAMP-dependent type I regulatory subunit beta)
- PRKACB (protein kinase cAMP-activated catalytic subunit beta)
- PRKAR2A (protein kinase cAMP-dependent type II regulatory subunit alpha)
- GNGT1 (G protein subunit gamma transducin 1)

Pathway: Activation of cAMP-dependent protein kinase, PKA
Identifier: SMP0063764
